Bethlem myopathy
Rattus norvegicus, Alliance of Genome Resources disease annotations

A congenital muscular dystrophy that is characterized by myopathy and joint contractures that progresses slowly.

Identifier: DOID:0050663
Synonyms: benign congenital muscular dystrophy; Benign Congenital Myopathy with Contractures
Parent terms: is a Contracture; is a Collagen VI-related Myopathy
Child terms with annotated genes: Bethlem myopathy 1A (2); Bethlem myopathy 1B (1); Bethlem myopathy 1C (1); Bethlem myopathy 2 (1)
Evidence codes: IEA electronic annotation

Associated genes (1):
- Col6a1 (collagen type VI alpha 1 chain): implicated via orthology, IEA based on Col6a1 (Mmu)

Further genes annotated to more specific terms (3):
Col12a1, Col6a2, Col6a3
